# SP1 (Sp1 transcription factor) (part 8 of 9)

Organism: Homo sapiens
Source: UniBind robust binding sites
Method: ChIP-seq peaks with a well-placed motif match, within 1000 bases of a transcription start site; from most of the collection's experiments

Genes with a site, most supported first, continued:
IL20RA, ECT2L, ENSG00000288714, HYMAI, NUP43, RAET1E, OPRM1, MIR4466, TMEM242, ENSG00000271040, LOC102724087, PRR18, KIF25, SMOC2, THBS2, FAM157D, ENSG00000248767, AC188617.2, PRKAR1B-AS1, ENSG00000273151, AC091729.2, UNCX, LOC105375303, AC104129.1, MIR4655,
ENSG00000230914, AMZ1, ZNF890P, LINC02983, MIR589, LOC105375148, COXFA4, AC007029.1, TMEM106B, IL6, NUP42, GPNMB, RPS2P32, NPY, MIR148A, AC010719.1, HOXA10-AS, HOXA10-HOXA9, ENSG00000276496, AC005013.1, TRIL, CHN2, AC004593.2, PRR15, ENSG00000223813,
PDE1C, AC018637.1, DPY19L2P1, TBX20, ENSG00000289335, SFRP4, TRGV5P, LOC100422519, ENSG00000233225, INHBA, ENSG00000290065, AC005537.1, MIR6838, MYL7, DDX56, RAMP3, ELK1P1, ADCY1, SEPTIN7P2, ENSG00000291208, IGFBP1, ENSG00000223475, ENSG00000233028, LOC650226, SLC29A4P2,
ZNF736, ENSG00000224669, ENSG00000232491, PMS2P7, STAG3L3, RPL7AP77, CLDN4, CASTOR2, POM121C, STYXL1, MDH2, SSC4D, POMZP3, ENSG00000285772, ENSG00000284627, TMEM225B, PVRIG, PILRA, ENSG00000289760, SAP25, EPO, SERPINE1, MIR4653, CLDN15, MYL10,
POLR2J3-UPK3BL2, POLR2J3, DPY19L2P2, PMPCB, RINT1, ENSG00000233705, ENSG00000273571, ASZ1, TSPAN12, PTPRZ1, LEP, RNA5SP242, RNA5SP243, MIR183, LINC03008, MESTIT1, CALD1, STRA8, IFT56, TRBV2, TRBJ2-2P, TRBJ2-3, TRBJ2-4, TRBJ2-5, TRBJ2-6,
TRBJ2-7, ARHGEF35, ENSG00000244198, SSPOP, ENSG00000276538, TMEM176A, TMEM176B, CRYGN, YBX1P4, AC006348.1, ENSG00000218672, AC008060.4, CNPY1, AC006357.1, AC004975.2, LOC105375614, DLGAP2, AC019257.2, ENSG00000253853, LINC03021, CSMD1, FAM66B, MIR124-1, TRMT9B, LPL,
AC105206.1, ENSG00000253125, LOC254896, ENSG00000284956, TNFRSF10C, ENSG00000254002, ADRA1A, FZD3, AC108449.3, AC084262.1, ENSG00000254013, ENSG00000253569, ADRB3, NKX6-3, PLAT, ENSG00000253884, ENSG00000255166, ENSG00000234713, ASNSP1, RNU6-819P, ENSG00000253688, CLXN, AC064807.3, SOX17, MOS,
PENK, ENSG00000215117, ENSG00000285971, ARMC1, CRH, ENSG00000285655, NCOA2, LINC03020, EYA1, SBSPON, CRISPLD1, AC012533.1, ENSG00000254027, CA3, PSKH2, WWP1-AS1, RBM12B, RBM12B-DT, RBM12B-AS1, MIR3150BHG, MIR3150A, MIR3150B, UQCRB, UQCRB-AS1, LOC100419977,
BAALC, ENSG00000236939, DPYS, LRP12, ZFPM2, RSPO2, PKHD1L1, ENSG00000281641, ENPP2, MTBP, MRPL13, LOC124902013, ENSG00000250727, POU5F1B, FAM135B, ENSG00000280035, ASTILCS, ADGRB1, PSCA, SLURP2, AC083841.2, LY6D, GML, AC083841.3, LY6L,
GPIHBP1, AC067930.3, MIR937, AC234917.2, AC109322.2, PARP10, MIR6846, MIR6849, SLC39A4, MIR6893, ENSG00000232600, GPT, AF186192.1, AF186192.3, PGM5P3-AS1, ENSG00000284986, DOCK8-AS1, DMRT1, DMRT3, DMRT2, SPATA6L, ENSG00000234534, ENSG00000236567, NFIB-AS1, ENSG00000289969,
BNC2-AS1, SLC24A2, AL158077.2, HACD4, AL353732.1, AL449423.1, MOB3B, ENSG00000285103, RIGI, TMEM215, AQP7, SUGT1P1, PTENP1, PTENP1-AS, AL356489.1, CNTFR, PHF24, NPR2, SPAG8, ENSG00000213866, ENSG00000250850, ENSG00000187988, FBXO10, EXOSC3, ENSG00000229511,
LINC03025, LOC105376060, ENSG00000236816, ANKRD20A3P, ENSG00000290971, ZNF658, PGM5, PGM5-AS1, PIP5K1B, KLF9, TMC1, RORB, TRPM6, GAS1RR, ENSG00000238110, LINC00484, ZNF484, ENSG00000204352, ENSG00000290685, BARX1-DT, FBP1, AL161729.2, ENSG00000225194, COL15A1, ENSG00000270412,
ENSG00000234709, ZNF189, MRPL50, GRIN3A, CT70, ENSG00000279609, ZNF462, FRRS1L, ENSG00000213539, SLC46A2, TNC, PAPPA, PSMD5, GGTA1, PTGS1, NR5A1, ENG, MIR4672, MIR219A2, ENSG00000234705, ENSG00000179082, LINC01503, PRRX2-AS1, ENSG00000289933, QRFP,
PLPP7, PRRT1B, MED27, TTF1, ABO, REXO4, ADAMTSL2, FAM163B, LOC100130548, AL669970.2, LINC02907, PAEPP1, ENSG00000290889, MAMDC4, FUT7, AL807752.3, TMEM210, ENSG00000261793, RNF208, CYSRT1, RNF224, SLC34A3, STPG3, PNPLA7, ENSG00000237419,
ENSG00000185960, EGFL6, RAI2, ADGRG2, MAP7D2, CNKSR2, LOC124905258, AC112495.1, DMD, MID1IP1, AF241728.2, ENSG00000289122, ZNF674-AS1, ZNF674, ZNF182, SPACA5, GATA1, ERAS, ENSG00000279422, GSPT2, KDM5C, AR, GDPD2, HDAC8, ENSG00000285547,
XIST, JPX, ENSG00000274430, ENSG00000276784, PBDC1, ZNF711, SATL1, ARMCX6, AL035427.1, AL035427.2, GPRASP2, TCEAL8, TCEAL1, LOC101928335, CHRDL1, PAK3, LRCH2, GLUD2, AIFM1, AL139234.1, RAB33A, ENSG00000274775, ENSG00000290740, IGSF1, ENSG00000228089,
CCDC160, SMIM10, RBMX, LINC00632, PASD1, PRRG3, MAGEA4, MAGEA4-AS1, ENSG00000232725, ENSG00000284987, AC245140.2, EEF1A1P31, WASH6P, DUX4L19, ENSG00000241859, ENSG00000234620, TXLNGY, BCORP1, OR4G4P, ENSG00000283040, AL645608.2, AL645608.4, PERM1, TNFRSF4, AL139287.1,
TAS1R3, RN7SL657P, MMP23B, ENSG00000233542, AL589739.1, ENSG00000269896, AL139246.1, ENSG00000238164, ENSG00000225931, AL008733.1, AL590438.1, ENSG00000287828, MIR551A, ENSG00000233304, ENSG00000228750, ENSG00000237728, Z98884.1, ENSG00000232848, ENSG00000238249, ENSG00000232663, AL354956.1, LINC01647, TNFRSF8, SNORA59A, AC254633.1,
LRRC38, LOC107984918, KAZN-AS1, ENSG00000235084, ENSG00000237301, ENSG00000224321, ENSG00000234607, TBC1D3P6, AL137802.1, ENSG00000290851, LINC03126, LOC107985101, LOC105376805, RNU1-2, AL049569.1, LINC02783, AL590644.1, KLHDC7A, MIR4695, VWA5B1, AL139254.3, ENSG00000289402, ENSG00000236936, ENSG00000176378, ENSG00000289715,
ENSG00000283234, C1QA, MIR6731, AL445471.2, SLC30A2, AL391650.2, ZNF593, C1orf232, ZNF593OS, UBXN11, AL512408.1, ENSG00000287810, NR0B2, ENSG00000214973, FGR, ENSG00000233975, IFI6, CHMP1AP1, ENSG00000214812, PTAFR, ATP5IF1, ENSG00000290123, SNORA73A, AC092265.1, MATN1,
AL137857.1, AL137027.1, AL136115.3, AL049795.2, HMGB4, GPR199P, TFAP2E-AS1, AL353604.1, AL354702.2, RHBDL2, NDUFS5, RNA5SP44, AL035404.2, LINC02811, ENSG00000228477, ENSG00000226745, ZNF684, TMEM269, ENSG00000233708, TIE1, MPL, OOSP1P1, RNU6-369P, RNU5F-1, ENSG00000234379,
AL604028.1, ENSG00000232022, ENSG00000291138, TMEM275, LINC00853, ENSG00000225506, ENSG00000290081, AL135960.1, FOXE3, ENSG00000235105, ELAVL4, LOC105378710, ENSG00000237130, RPS2P8, EPS15-AS1, ENSG00000227742, KTI12, AL445685.1, ENSG00000285839, ENSG00000233664, PODN, AL445183.1, AL355483.1, DMRTB1, AL357673.2,
MIR4422HG, ENSG00000260971, PLPP3, AC099791.3, AC096543.2, ENSG00000234784, PDE4B, IL12RB2, LRRC7, NEGR1, AL513166.1, ERICH3, AC099786.3, RABGGTB, SNORD45C, MSH4, NEXN, NEXN-AS1, GIPC2, IFI44, ADGRL4, AL353651.1, ENSG00000234518, LINC02788, ENSG00000241318,
BRDT, MIR137HG, MIR137, MIR2682, LINC01776, PLPPR5, PLPPR5-AS1, ENSG00000225169, OLFM3, VAV3-AS1, HENMT1, AL160171.1, TAF13, EPS8L3, AL160006.1, SLC16A4, CHI3L2, LINC02884, AL591742.2, ENSG00000274468, ENSG00000232185, CASQ2, ENSG00000177173, NEFHP1, LOC105378933,
AL139420.2, AL359915.1, LINC01780, ENSG00000227205, SEC22B, ENSG00000274642, ENSG00000223495, KMT2CP3, RNVU1-17, ENSG00000227212, SRGAP2B, RUMY4, ENSG00000281571, AC245014.1, RNVU1-31, AC239860.4, PDZK1, RNVU1-8, LOC128071544, GJA5, ENSG00000235988, AC245100.6, ENSG00000274265, ENSG00000289614, H2BC18,
H3C13, MRPS21, AL590133.1, BNIPL, TIPE2, CRCT1, LCE3A, LCE2A, LCE1E, LCE1B, PGLYRP3, BGLAP, AL139130.1, MIR9-1, GPATCH4, SH2D2A, LINC02772, ENSG00000226520, ENSG00000279430, ENSG00000258465, AL121985.1, ENSG00000235101, LOC101928372, LOC124900457, UFC1,
ADAMTS4, HSPA6, HSPA7, ATF6, ATF6-DT, C1orf226, DDR2, LOC100420658, AL596087.3, ENSG00000285622, ENSG00000289466, SELL, PRRC2C, Z97198.1, ENSG00000270084, ENSG00000120341, AL355482.1, ENSG00000228918, RNU6-41P, AL354953.1, GS1-204I12.4, HMCN1, PRG4, ENSG00000228238, LINC01036,
AL136372.2, ENSG00000235083, BRINP3, BRINP3-DT, ENSG00000229989, ENSG00000229220, LOC124900414, GPR25, MROH3P, IGFN1, PKP1, ENSG00000286600, AL691482.3, ENSG00000232296, PTPN7, CHI3L1, PRELP, KISS1, AL512306.3, ENSG00000240219, KLHDC8A, MIR135B, ENSG00000271680, ENSG00000226945, C4BPA,
ENSG00000237074, CR1, ENSG00000289071, ENSG00000224540, AC092810.3, MIR205HG, RNU5A-8P, NTRAS, NEK2, NEK2-DT, AL606537.1, ENSG00000283518, KCNK2, AL450990.1, ESRRG, ENSG00000227925, ENSG00000228437, TAF1A, TAF1A-AS1, CCDC185, LOC101927143, ENSG00000289962, LOC102723834, LEFTY1, LEFTY2,
RNA5SP19, RNA5S11, RNA5S12, RNA5S17, LINC02815, ENSG00000224407, ENSG00000287450, ENSG00000224436, RN7SL299P, MAP10, AL360006.1, RPS15P2, AL355472.2, AL161640.1, AL160408.2, AL160408.4, ENSG00000289377, LINC02971, ENSG00000258082, LINC01348, TOMM20, SNORA14B, ENSG00000270710, ENSG00000229291, RYR2,
CHRM3, AL365184.1, THAP12P8, ENSG00000215802, BECN2, ENSG00000213026, AL591686.1, ENSG00000224727, AL590483.1, RN7SL148P, ENSG00000225401, AL451007.2, C1orf202, RNU6-1089P, GCSAML, DIP2C-AS1, AL392083.1, AL513304.1, PFKP-DT, ENSG00000233117, MANCR, AKR1C1, U8, AKR1C2, AL355303.1,
ENSG00000291045, CALML3, AL732437.1, ENSG00000205488, LOC105376380, ENSG00000242147, ENSG00000289934, LINC00707, ENSG00000285988, ENSG00000238266, LINC00706, ENSG00000285845, ENSG00000278982, ENSG00000289239, ENSG00000236420, PROSER2-AS1, AL512770.1, ENSG00000235410, ITGA8, MIR511, LOC105376440, ENSG00000239539, LOC124902392, ENSG00000289350, APBB1IP,
AL160291.1, ENSG00000213770, PTCHD3, MKX, AL390866.1, RN7SKP39, AL353796.2, MTPAP, LOC100505502, ENSG00000286694, EPC1-AS1, ENSG00000228816, ENSG00000232525, MIR3611, MIR4683, ENSG00000287528, ENSG00000288893, ENSG00000290535, SEPTIN7P9, ENSG00000229485, LINC01518, RNU6ATAC11P, ENSG00000271173, AL137026.1, ENSG00000277288,
AL137026.3, ZNF22-AS1, ZNF22, ENSG00000278531, ANTXRL, FAM25BP, BMS1P1, GDF10, RBP3, ANXA8, ENSG00000270369, ENSG00000254929, AC068898.1, TIMM23B-AGAP6, TIMM23B, ASAH2B, AL589794.2, THAP12P3, AC016396.2, PHYHIPL, FAM13C, AL592430.2, TMEM26, ENSG00000235489, ENSG00000228065,
ENSG00000237141, AL133551.1, MYPN, SRGN, SUPV3L1, NODAL, PRF1, CDH23-AS1, MIR7152, ENSG00000230526, SPOCK2, RNU6-805P, ENSG00000231471, ENSG00000232646, NUDT13, ENSG00000235316, ZSWIM8-AS1, PLAU, POLR3DP1, RN7SL284P, AL133481.1, SH2D4B, NRG3, AL096706.1, GRID1-AS2,
LDB3, MMRN2, ADIRF, RN7SL733P, HTR7, ANKRD1, CYP26C1, ENSG00000226425, ENSG00000232805, MYOF, HPSE2, ABCC2, DNMBP-AS1, CWF19L1, PKD2L1, AL133387.1, RNU6-1165P, C10orf95, BORCS7, ENSG00000270316, AL358790.1, ENSG00000289954, HABP2, LOC124900297, TDRD1,
TRUB1, VAX1, SLC18A2-AS1, EMX2OS, ENSG00000228485, ENSG00000282413, DMBT1L1, GPR26, CPXM2, FAM53B-AS1, ZRANB1, FANK1-AS1, INSYN2A, TCERG1L, LINC01164, AL162274.1, JAKMIP3, ENSG00000224758, ENSG00000256925, RPL5P28, PRAP1, AL161645.1, SYCE1, AL731769.2, CIMAP1A,
NLRP6, IFITM2, AC136475.4, AC136475.5, AC138230.1, AP006621.4, AP006621.2, MUC6, ENSG00000198788, IFITM10, PRADX, SYT8, MIR7847, PRR33, MRPL23, MIR483, IGF2-AS, INS-IGF2, INS, ASCL2, LOC105376520, AC124057.1, ENSG00000276105, ENSG00000276494, COX6CP18,
KCNQ1DN, MRGPRG, MRGPRE, TRPC2, ART1, ENSG00000224555, ENSG00000255276, RDXP1, OR52N2, ENSG00000270435, MIR5691, RPL21P97, LOC101928008, LOC124902629, ENSG00000289919, AC124276.1, AC009806.1, NCR3LG1, AC124798.2, OTOG, TPH1, MRGPRX3, ENSG00000255138, AC090099.1, ENSG00000254966,
NAV2-AS3, DBX1, GAS2, ENSG00000255193, BBOX1, LINC02742, ENSG00000284969, ENSG00000220204, ELF5, SLC1A2-AS1, ENSG00000215380, RPL18P8, AC021723.2, LRRC4C, ENSG00000213697, MIR129-2, AC068205.2, AC087521.1, ALX4, ENSG00000255267, ENSG00000255091, ENSG00000254871, AC021573.1, SPI1, FAM180B,
ENSG00000288434, ENSG00000288177, PANK3P1, ENSG00000254518, SEPTIN7P11, ENSG00000254547, OR8K4P, LINC02735, APLNR, GLYATL1-AS1, ENSG00000288788, LOC102723575, RN7SKP192, SLC15A3, CD5, SAXO4, LOC105369329, RPLP0P2, ENSG00000255947, MYRF-AS1, ENSG00000254454, AP003064.1, AP003064.2, AP001363.1, AP001458.1,
LBHD1, UQCC3, ENSG00000285388, AP006333.2, ENSG00000288852, AP001453.2, AP005273.2, ENSG00000237363, SLC22A11, MIR6750, MIR6749, MAJIN, NAALADL1, MIR6751, SLC22A20P, MIR612, ENSG00000289259, ENSG00000278217, MASCRNA, MIR4489, CTSW, TSGA10IP, AP006287.3, ENSG00000254855, BRMS1,
MIR3163, RNU6-1238P, ENSG00000255949, GPR152, TBX10, UNC93B5, AP002807.1, ENSG00000260877, FGF4, FGF3, ENSG00000254902, UNC93B6, FOLR1, LINC01537, MIR139, ENSG00000256007, ARHGEF17-AS1, AP000763.4, ENSG00000256148, DNAJB13, ENSG00000256098, MIR4696, TPBGL, RPS3, MAP6,
AP000785.1, ENSG00000254988, NDUFC2, NDUFC2-KCTD14, AP001547.1, MIR4300HG, ANKRD42, ANKRD42-DT, ENSG00000254502, CCDC81, ENSG00000254727, ENSG00000254733, MIR3166, GRM5, ENSG00000197692, CHORDC1, ENSG00000280367, LINC02746, ENSG00000290774, MTNR1B, VSTM5, ENSG00000250519, CNTN5, TRPC6, KIAA1191P2,
DDI1, PDGFD, GRIA4, C11orf87, ENSG00000287245, POU2AF1, MIR34C, PIH1D2, NKAPD1, ANKK1, NNMT, AP003174.1, ENSG00000256717, ENSG00000279771, ENSG00000246100, APOC3, ENSG00000280143, MPZL2, ENSG00000280032, AP001267.4, AP004609.1, UPK2, NHERF4, LOC124902771, AP001360.1,
TRIM29, ENSG00000254735, AP001924.1, AP001924.2, MIR125B1, MIRLET7A2, ENSG00000255342, ENSG00000254943, ROBO4, AP001893.3, LOC105369558, LOC101929473, LINC02098, RNU6-876P, LINC01395, SLC6A12-AS1, SLC6A13, LOC105369595, RNU7-103P, AC006205.1, LINC00942, LRTM2, LINC02371, TSPAN9-IT1, AC005912.2,
AC005865.2, ENSG00000118976, TAPBPL, CD27-AS1, LAG3, DSTNP2, C12orf57, RNU7-1, U47924.2, C1R, CLEC4C, RPS20P29, FAM90A1, ALG1L10P, AC092746.1, ENSG00000256720, KLRK1-AS1, ENSG00000255790, IQSEC3P2, LINC01252, RNU7-60P, RPL37AP9, RPS6P1, AC007655.1, PTPRO,
LMO3, LOC124902888, ENSG00000256994, PLCZ1, AC087242.1, ST8SIA1, BCAT1, ENSG00000278969, SSPN, AC022509.4, AC009509.2, AC009511.2, ENSG00000276431, AC023511.1, ENSG00000256159, RPLP2P4, SYT10, LINC02963, RNA5SP359, TUBB8P5, ENSG00000257680, LOC101929308, ENSG00000240759, AC012038.2, RPL21P101,
LOC400026, ENSG00000257657, LOC124902923, AC008083.2, ENSG00000257906, AC121338.1, AC004801.3, H1-7, ENSG00000257763, AC089987.2, ENSG00000271547, ENSG00000291295, AC025154.1, TMT1A, ENSG00000289695, ENSG00000271596, NR4A1AS, ENSG00000257649, ENSG00000258253, KRT5, KRT72, KRT73-AS1, KRT4, KRT79, ENSG00000241146,
ENSG00000257808, LOC122455340, AMHR2, CISTR, ENSG00000275589, ENSG00000277994, MIR196A2, ENSG00000250654, ENSG00000250432, ENSG00000258086, OR6C65, OR10AE3P, AC034102.7, ENSG00000278400, LOC390332, AC026120.3, LRP1-AS, AC025165.4, GIHCG, AC087883.2, ENSG00000250517, LOC100506911, AVPR1A, ENSG00000279444, LOC100419700,
C12orf56, AC025262.4, LINC02389, ENSG00000255700, AC026124.2, ENSG00000255866, LINC02454, ENSG00000256083, LLPH, LLPH-DT, BEST3, LGR5, TPH2, ENSG00000257364, ENSG00000188646, KCNC2, GLIPR1, KRR1, PHLDA1-AS1, ACSS3, PPFIA2-AS1, NTS, ENSG00000258128, ENSG00000252850, AC024909.1,
ENSG00000257725, AC126175.2, ENSG00000289605, LINC01619, LOC105369908, MRPL42, ENSG00000213250, MIR5700, PGAM1P5, LINC02410, RN7SKP11, CFAP54, SLC9A7P1, RNU6-1068P, AC010205.1, SYCP3, LINC02401, AC089983.2, RFX4, AC126177.3, ENSG00000257221, SELPLG, ALKBH2, LINC01404, MIR6760,
ENSG00000257767, MIR6861, RPL6, MIR1302-1, AC089999.1, SDS, ENSG00000257231, ENSG00000257476, TBX5, ENSG00000287982, LOC124900329, AC079384.1, MIR4472-2, NOS1, LINC02440, ENSG00000213144, TMEM233, AC004263.1, RNU4-2, AC003982.1, AC069234.4, HNF1A, OASL, P2RX7, AC068790.6,
AC073593.2, ENSG00000255595, ENSG00000286386, LINC00943, AC079949.2, ENSG00000256971, GLT1D1, TMEM132D, ENSG00000279905, ENSG00000279650, AC140118.1, AC073578.5, ENSG00000279455, AC117500.3, ENSG00000279153, ENSG00000255933, ENSG00000279480, AC148477.4, AC148477.10, ENSG00000279023, ENSG00000279817, AL355516.1, ST6GALNAC4P1, ENSG00000289235, ENSG00000279065,
ENSG00000289133, LINC00540, ENSG00000232187, ENSG00000226507, ENSG00000230535, ENSG00000290660, ENSG00000277040, ENSG00000234627, RNF17, ENSG00000276958, AMER2, GPR12, ENSG00000236094, MEDAG, TEX26-AS2, ENSG00000288767, MAB21L1, ENSG00000230710, ENSG00000215483, RN7SKP2, ELF1, VWA8, VWA8-AS1, TNFSF11, DNAJC15,
ENOX1, AL162713.1, NRAD1, TSC22D1-AS1, SMARCE1P5, LINC00330, LINC01198, CNMD, PCDH8, PCDH20, ENSG00000230142, LOC102723968, AL160254.1, KLHL1, ATXN8OS, DACH1, RPL21P110, LINC00393, ENSG00000228295, SCEL, LOC780529, AL445255.1, SLITRK6, SLITRK5, MIR4500HG,
AL445647.1, RPL7L1P1, BRD7P5, CLDN10-AS1, OXGR1, ENSG00000286334, RNF113B, AL137139.2, ENSG00000287330, FGF14, LINC00343, NALF1, AL359436.1, ABHD13, COL4A2-AS1, ENSG00000290808, ENSG00000225870, TEX29, SOX1, ENSG00000229520, LINC01044, AL356740.1, AL356740.2, AL356740.3, F10-AS1,
GRTP1-AS1, ATP4B, GRK1, C13orf46, SLC39A2, LOC101929718, RPGRIP1, SNORD8, TRAV13-2, TRAV18, TRAV39, ENSG00000256221, TRD-AS1, TRAJ8, TRAJ7, TRAJ6, MMP14, ENSG00000270433, MYH6, FITM1, NOVA1-DT, RPS27AP4, ENSG00000257126, ENSG00000258474, AL352984.1,
ENSG00000289111, RNU7-41P, SEPTIN7P1, RPL9P3, AL133163.2, AL133304.1, LOC105370455, MIR4503, SLC25A21, SLC25A21-AS1, ENSG00000270713, AL109628.2, FANCM, MDGA2, RN7SL3, MIR6076, RN7SKP193, OR7E159P, PTGDR, ENSG00000258503, RPS3AP46, AL163953.1, ENSG00000258469, OTX2-AS1, CCDC198,
LINC01500, SIX6, ENSG00000258656, PRKCH-AS1, ENSG00000186369, AL390816.2, ENSG00000258411, PPP1R36, ENSG00000259010, RNA5SP386, ENSG00000258759, AL121820.2, AL133313.1, LOC107984709, CCDC177, LOC646548, ENSG00000270610, ENSG00000259033, SIPA1L1-AS1, ENSG00000176043, ENSG00000258408, ACOT2, ENSG00000258524, ACOT4, ENSG00000288797,
VSX2, AC013451.2, FCF1, AREL1, AC008050.1, ENSG00000288762, LINC01629, LINC02288, DIO2, DIO2-AS1, TSHR, LINC01467, AL049775.3, LINC01148, AL359237.1, AL136501.1, KCNK13, TTC7B-AS2, ENSG00000258446, RIN3, FAM181A, FAM181A-AS1, IFI27, SERPINA1, ENSG00000289541,
AL049839.3, ENSG00000258793, LOC105370645, LINC01550, ENSG00000235785, SLC25A47, RN7SKP92, DLK1, MIR665, RTL1, SNORD114-22, SNORD114-21, SNORD114-28, SNORD114-27, MIR656, ENSG00000223403, LINC02314, LINC00239, ENSG00000259088, RNU6-244P, ENSG00000289862, RN7SL546P, AL049840.4, ENSG00000270591, BX927359.1,
RPS2P4, AL583810.1, AL512356.5, ENSG00000279495, ENSG00000230157, ENSG00000234402, MIR8071-1, ENSG00000253364, IGHM, IGHJ2, IGHJ1, IGHJ1P, IGHD7-27, ENSG00000289536, IGHD1-26, IGHD1-20, IGHD2-15, IGHD6-13, IGHD1-14, IGHD6-6, IGHD5-5, IGHVIII-13-1, IGHV3-15, IGHVIII-38-1, LINC00221,
AC244452.3, GOLGA6L6, AC068446.2, ENSG00000277867, ENSG00000283273, LOC100421667, NPAP1, AC021979.2, ENSG00000232431, ENSG00000256951, PDCD6IPP2, ENSG00000291058, ENSG00000291258, AC174469.1, AC127522.1, ULK4P3, CHRFAM7A, GOLGA8H, ENSG00000260382, TRPM1, LOC400347, GOLGA8N, ARHGAP11A, ENSG00000262728, ARHGAP11A-SCG5,
SCG5-AS1, ENSG00000215296, RYR3, EMC7, PGBD4, EMC4, ENSG00000259917, GJD2, GJD2-DT, TMCO5A, ENSG00000259380, LOC105370777, ENSG00000259409, AC020658.5, AC013356.3, AC013356.2, LOC105376713, NDUFAF1, SPTBN5, LOC105370792, PLA2G4D, PLA2G4F, ENSG00000246283, UBR1, ENSG00000259231,
GATM, AC025580.3, LOC124900354, ENSG00000259235, ENSG00000259531, AC020891.1, RPS13P8, ENSG00000259712, WDR72, ENSG00000260036, ENSG00000260870, AC018904.2, ENSG00000259657, ENSG00000240163, C2CD4B, ENSG00000289571, LOC100287243, AC007950.2, MIR422A, SLC51B, KBTBD13, RNU5A-1, RNU5B-1, ENSG00000289992, LCTL,
AC009292.2, AC087639.2, LINC02205, LINC02204, NR2E3, ENSG00000260173, LINC02259, LOXL1, ISLR2-AS1, ISLR, AC023300.1, CYP11A1, ENSG00000261821, ENSG00000286696, GOLGA6C, MIR631, ENSG00000260165, CIMAP1C, AC019294.3, MIR4313, NRG4, AC027243.2, PSTPIP1, ENSG00000280359, LINGO1-AS3,
ENSG00000290667, LOC390614, ENSG00000279235, RASGRF1-AS1, RASGRF1, ENSG00000259493, ENSG00000259642, FDPSP9, BCL2A1, MIR549A, LOC128071545, IL16, GOLGA6L9, GOLGA6L17P, ENSG00000259707, BNC1, ENSG00000259404, ENSG00000259609, ENSG00000291062, UBE2Q2P11, ENSG00000259774, AC012291.2, ALPK3, ENSG00000286505, ENSG00000259375,
LINC01586, ENSG00000261549, ENSG00000260123, RNU7-195P, LOC124903574, MIR9-3, ENSG00000228998, LINC01585, SV2B, AC127520.1, ENSG00000253954, ENSG00000258741, ENSG00000289017, ENSG00000258611, AC107976.1, NOP35P1, AC012409.1, SCDAL, FAM149B1P1, AC015660.5, SPATA41, ENSG00000259430, CERS3, ENSG00000259205, LOC102723335,
AC090164.2, ENSG00000289271, ENSG00000259464, ENSG00000259695, RN7SL209P, AC140725.1, MIR1302-10, WASH3P, ENSG00000290038, ENSG00000286901, RGS11, AL023881.1, MIR3176, ENSG00000261691, AL022341.2, ENSG00000260702, AC120498.10, TPSG1, PRSS29P, ENSG00000260991, UBE2I-AS1, AL031714.1, AL031709.1, PTX4, MIR3177,
RPL3L, NOXO1, AC005606.1, MIR1225, MIR6511B1, AC009065.6, MIR940, MIR6768, ZG16B, AC004233.3, LOC100128770, RNU1-22P, ENSG00000228146, OR1F1, AC025283.2, MIR6126, C16orf90, NLRC3, TRIDDENT, SRL, ENSG00000285567, AC087190.2, TVP23A, ENSG00000260488, ENSG00000175604,
AC010333.3, ENSG00000262097, MIR193B, MIR365A, NPIPA1, KIAA2013P1, MPV17L, ENSG00000261130, AF001548.2, ENSG00000280429, AC130456.1, TMC5-AS1, AC002550.2, PDILT, ENSG00000274730, OTOA, ERN2, ENSG00000279756, LINC01567, C16orf82, AC092725.1, NUPR1, PAWRP2, MIR4721, NPIPB11,
SPN, ENSG00000280607, AC012645.2, ENSG00000258130, ENSG00000278887, SGF29P2, ENSG00000290693, SEPHS2, ZNF785, AC093249.2, RNU6-1043P, AC135048.2, CTF2P, AC009088.3, PRSS36, PYCARD, PYCARD-AS1, TRIM72, AC093520.1, COX6A2, AC026471.5, ENSG00000261614, ENSG00000261233, ENSG00000260900, ENSG00000283065,
ENSG00000261197, ENSG00000261608, RARRES2P9, C2orf69P4, ENSG00000260341, AC018558.2, RNA5SP410, RNA5SP415, LOC100421259, MYLK3, ENSG00000260889, ENSG00000260497, ENSG00000261017, ENSG00000260347, AC009166.1, ENSG00000261047, LOC102723323, AC109462.3, SLC6A2, ENSG00000228695, CES1P1, ENSG00000261439, AC009102.1, AC009102.4, AC092140.1,
MT1M, MT1G, MIR138-2, CETP, DRC7, ENSG00000260186, CDH8, AC040174.1, ENSG00000260668, AC012322.1, CDH11, CDH5, ENSG00000246898, ENSG00000265408, ENSG00000263126, DPEP3, ENSG00000279693, ENSG00000260537, DDX19A, DDX19A-DT, IL34, ENSG00000260156, ENSG00000261227, ENSG00000260848, CHST5,
ADAMTS18, AC025284.1, LOC112268165, DYNLRB2, ENSG00000259867, ENSG00000279681, CDH13, ENSG00000260932, SLC38A8, WFDC1, AC025280.2, ENSG00000260340, LINC02139, AC092275.1, LOC101928557, MIR6774, LINC02188, LINC02181, ENSG00000131152, AC010536.2, ENSG00000260498, ZFPM1-AS1, AC138028.3, ENSG00000261226, ENSG00000267048,
ENSG00000262920, RPH3AL-AS1, ENSG00000263017, TRARG1, SCARF1, ENSG00000280242, METTL16, ENSG00000272911, RAP1GAP2-AS1, SPATA22, ASPA, TRPV1, ENSG00000262903, ENO3, MIR6864, USP6, WSCD1, AC004706.1, MIR4520-1, MIR4520-2, FBXO39, ENSG00000279296, AC040977.1, ASGR2, ENSG00000289977,
ACAP1, AC129492.2, ENSG00000279152, ENSG00000271002, ARHGEF15, ENSG00000289984, RNF222, LOC101928266, AC118755.1, DHRS7C, TMEM238L, ENSG00000279542, LINC00670, AC005703.2, ENSG00000223878, LOC105371559, ENSG00000267227, AC093484.2, SNORD49A, LOC124903940, ZNF287, ENSG00000235554, CCDC144A, ENSG00000266302, LINC02090,
ENSG00000260328, RAI1-AS1, AC087164.1, AC127537.1, LINC02076, FOXO3B, ZNF286B, ENSG00000289213, RNF112, ENSG00000262681, AC015726.1, CCDC144CP, ENSG00000265916, CCDC144NL, ENSG00000263729, ENSG00000275480, ENSG00000264970, LOC124903956, ENSG00000263368, RPS12P28, RPL23A, SNORD42B, AC010761.5, ENSG00000263370, NSRP1,
AC104984.2, hsa-mir-423, MIR423, MIR3184, SLC6A4, RPS17P3, AC138207.7, ENSG00000264148, ENSG00000266865, LOC107984974, ENSG00000264164, AC005899.8, ENSG00000266718, SLC35G3, ENSG00000267648, SLFN12, ENSG00000267046, TAF5LP1, ENSG00000267592, ENSG00000275944, LOC105371749, AC243654.1, ZPBP2, SNORD124, MIR6884,
RARA-AS1, LOC105371773, AC004231.3, KRTAP2-3, KRTAP4-7, KRTAP17-1, KRT36, KRT13, KRT9, KRT42P, GAST, ODAD4, HSD17B1, VPS25, AOC2, DHX8, SOST, LOC105371789, MIR6782, CCDC43, ENSG00000279879, GFAP, KIF18B, ENSG00000267334, AC015936.2,
HEXIM2-AS2, SPATA32, AC091132.2, ENSG00000262539, ENSG00000289729, ARL17B, ARL17A, AC018521.3, ENSG00000263798, AC018521.2, PRR15L, ENSG00000289599, HOXB5, HOXB6, MIR196A1, PRAC1, B4GALNT2, ABI3, GNGT2, AC027801.3, RNU6-1313P, AC002401.4, SGCA, COL1A1, ENSG00000253102,
AC021491.3, LOC101927253, AC005921.2, WFIKKN2, RPS2P48, NOG, RNF126P1, ENSG00000280028, ENSG00000285930, MIR4736, RNU1-108P, VMP1, PTRH2, ENSG00000274378, WFDC21P, ENSG00000239809, AC008026.3, ENSG00000265262, ARHGAP27P1-BPTFP1-KPNA2P3, APOH, RNA5SP444, RPL36AP48, AC007448.3, PITPNC1, RPL17P41,
ENSG00000267352, AC005332.2, AC005332.7, LINC01482, ENSG00000228639, LINC01152, LINC02003, AC125421.1, AC137735.1, ENSG00000288006, LINC02074, DNAI2, CD300A, CD300C, ENSG00000270993, ERLN, SAP30BP-AS1, AC087289.1, QRICH2, AC005837.4, ENSG00000267168, MIR4316, ENSG00000267506, ENSG00000279572, RN7SL454P,
SCAT1, ENSG00000279339, LGALS3BP, LINC01979, CARD14, AC087741.1, ENSG00000280248, ENSG00000290024, LOC124904076, AC127496.6, AC027601.3, ENSG00000279187, ENSG00000263585, AC145207.7, AC129510.1, AC132872.2, AC132872.3, TEX19, AC024361.3, AC130371.2, ENSG00000262352, AP001178.3, ENSG00000266575, ENSG00000263551, ENSG00000132204,
LINC01895, ENSG00000262001, DLGAP1-AS6, ENSG00000266288, L3MBTL4, LOC124904242, ENSG00000266149, AP000864.1, AP005432.2, ENSG00000264714, AP005137.2, ENSG00000266955, ENSG00000267533, ENSG00000280302, ENSG00000289550, AP001029.1, ENSG00000267336, AP005131.3, ENSG00000279352, RNU6-316P, LONRF2P1, ANKRD30B, ENSG00000265015, ENSG00000215512, ANKRD30BP4,
AC106037.3, ENSG00000283084, LINC02958, AC090772.2, LINC01915, AC090206.1, AQP4-AS1, SLC25A52, NOL4, AC104985.1, ENSG00000289867, SIGLEC15, LOXHD1, ENSG00000267764, ENSG00000266905, MRO, AC027097.2, LOC105372143, GRP, ENSG00000267497, MC4R, ENSG00000267153, AC090409.1, RNF152, AC090358.1,
LINC01903, AC068112.1, ENSG00000266304, ENSG00000265698, RPS2P6, CBLN2, NETO1, ENSG00000263958, AC015819.2, ENSG00000264116, LOC107985177, AC103808.3, ENSG00000278330, LINC01029, AC091027.3, SALL3, ENSG00000263146, LOC124904332, AC018445.1, AC114341.1, RBFADN, OR4G3P, ENSG00000267036, PRSS57, ENSG00000267530,
LOC101928450, MIR4745, AC005379.1, AC004528.2, ENSG00000279753, ENSG00000290166, AC005329.2, AC005306.1, ENSG00000275468, DOT1L-AS1, JSRP1, AC006538.1, KF456478.1, GNA15-DT, S1PR4, ENSG00000289471, SMIM44, ENSG00000266959, ENSG00000279590, GIPC3, AC004637.1, AC005954.2, MIR637, MIR4746, AC011498.2,
ENSG00000280239, ZNRF4, AC104532.2, ENSG00000267299, MIR3940, ENSG00000275234, ENSG00000268742, AC008878.4, MIR6792, ENSG00000269711, FCER2, CLEC4G, CD209, AC010336.2, AC010336.6, LOC105372266, AC022146.2, NFILZ, MUC16, ENSG00000270614, ZNF177, AC008742.1, RDH8, AC011511.3, ENSG00000266978,
AC011461.1, MIR1238, MIR199A1, MIR6793, ENSG00000279807, ANGPTL8, ENSG00000267174, ACP5, ZNF439, ZNF69, LOC100289333, ENSG00000267417, AC007787.1, ENSG00000267582, MIR181C, TEKTL1, ENSG00000267594, UCA1, ENSG00000288618, CYP4F36P, LOC729654, KLF2-DT, RN7SL823P, AC008761.2, SNORA68,
AC005387.2, COMP, TMEM161A, RNU6-1028P, ENSG00000259242, ZNF506, ENSG00000267581, BNIP3P18, VN1R80P, LOC105372321, AC123912.4, MTDHP4, CCNYL6, MTDHP2, ENSG00000268140, AC011467.7, LINC01233, ENSG00000270475, ZNF723, ENSG00000269458, AC074135.2, ENSG00000268148, RNA5-8SP4, ENSG00000288072, SNORA68B
